# Uterine Cervix Neoplasm

Organism: Homo sapiens
Source: Enrichr library GeDiPNet 2023
Set type: genes associated with a disease
Resource: http://gedipnet.bicnirrh.res.in/

Genes (47):
- APOBEC3B (apolipoprotein B mRNA editing enzyme catalytic subunit 3B)
- BIRC5 (baculoviral IAP repeat containing 5)
- CASP8 (caspase 8)
- CCND1 (cyclin D1)
- CLPTM1L (CLPTM1 like)
- CREBBP (CREB binding lysine acetyltransferase)
- CTNNB1 (catenin beta 1)
- CYLD (CYLD lysine 63 deubiquitinase)
- EGFR (epidermal growth factor receptor)
- EP300 (EP300 lysine acetyltransferase)
- ERBB2 (erb-b2 receptor tyrosine kinase 2)
- ERBB3 (erb-b2 receptor tyrosine kinase 3)
- ERCC1 (ERCC excision repair 1, endonuclease non-catalytic subunit)
- FBXW7 (F-box and WD repeat domain containing 7)
- FGFR3 (fibroblast growth factor receptor 3)
- GNAS (GNAS complex locus)
- HES1 (hes family bHLH transcription factor 1)
- HLA-DPB1 (major histocompatibility complex, class II, DP beta 1)
- HLA-DPB2 (major histocompatibility complex, class II, DP beta 2 (pseudogene))
- HOTAIR (HOX transcript antisense RNA)
- HRAS (HRas proto-oncogene, GTPase)
- JAK2 (Janus kinase 2)
- KRAS (KRas proto-oncogene, GTPase)
- MAPK1 (mitogen-activated protein kinase 1)
- MIR501 (microRNA 501)
- MIR543 (microRNA 543)
- MTHFR (methylenetetrahydrofolate reductase)
- MTOR (mechanistic target of rapamycin kinase)
- MYC (MYC proto-oncogene, bHLH transcription factor)
- NFE2L2 (NFE2 like bZIP transcription factor 2)
- NOTCH1 (notch receptor 1)
- NOTCH2 (notch receptor 2)
- PIAS3 (protein inhibitor of activated STAT 3)
- PIK3CA (phosphatidylinositol-4,5-bisphosphate 3-kinase catalytic subunit alpha)
- POU4F1 (POU class 4 homeobox 1)
- PTEN (phosphatase and tensin homolog)
- RARB (retinoic acid receptor beta)
- SMAD4 (SMAD family member 4)
- STAT3 (signal transducer and activator of transcription 3)
- TERT (telomerase reverse transcriptase)
- TP53 (tumor protein p53)
- U2AF1 (U2 small nuclear RNA auxiliary factor 1)
- VEGFA (vascular endothelial growth factor A)
- WNT2 (Wnt family member 2)
- WNT5A (Wnt family member 5A)
- YY1 (YY1 transcription factor)
- ZNF667-AS1 (ZNF667 antisense RNA 1)
